Organism: Dictyostelium discoideum
Source: Gene Ontology annotations
Aspect: molecular function
Evidence codes: IBA biological aspect of ancestor; IEA electronic annotation; ISS sequence or structural similarity

Genes annotated directly (1):
- DDB_G0268036 (2,3-diketo-5-methylthio-1-phosphopentane enolase): enables, IEA; ISS; IBA

GO term: acireductone synthase activity
Catalysis of the reactions:5-methylsulfanyl-2,3-dioxopentyl phosphate + H2O = 1,2-dihydroxy-5-(methylsulfanyl)pent-1-en-3-one + phosphate.
Identifier: GO:0043874
Parent terms: is a phosphatase activity
